GO term: cell cycle phase transition
Species: Rattus norvegicus
Database: Gene Ontology annotations
Description: The cell cycle process by which a cell commits to entering the next cell cycle phase.
Identifier: GO:0044770
Synonyms: cell cycle transition
Parent terms: is a cell cycle process
Child terms with annotated genes: meiotic cell cycle phase transition (3); mitotic cell cycle phase transition (135); metaphase/anaphase transition of cell cycle (7); cell cycle G2/M phase transition (51); cell cycle G1/S phase transition (71)
Aspect: biological process
Evidence codes: IEA electronic annotation; ISO sequence orthology; ISS sequence or structural similarity

Genes annotated directly (6):
- Timeless (timeless circadian regulator): involved in, ISO
- Ptprc (protein tyrosine phosphatase, receptor type, C): involved in, IEA; ISO
- Ube2l3 (ubiquitin-conjugating enzyme E2L 3): involved in, ISO
- Upf1 (UPF1, RNA helicase and ATPase): involved in, IEA; ISO
- Tipin (timeless interacting protein): involved in, ISS; ISO
- Cdc7 (cell division cycle 7): involved in, IEA; ISO

Further genes annotated to more specific terms (142):
- Rps6kb1 (ribosomal protein S6 kinase B1)
- Acvr1b (activin A receptor type 1B)
- Cks2 (CDC28 protein kinase regulatory subunit 2)
- Brsk2 (BR serine/threonine kinase 2)
- Ccno (cyclin O)
- Nasp (nuclear autoantigenic sperm protein)
- Cdc20 (cell division cycle 20)
- Ppat (phosphoribosyl pyrophosphate amidotransferase)
- Usp22 (ubiquitin specific peptidase 22)
- Ccnf (cyclin F)
- Cdc25c (cell division cycle 25C)
- Cks1l (CDC28 protein kinase regulatory subunit 1-like)
- Arpp19 (cAMP-regulated phosphoprotein 19)
- Plk1 (polo-like kinase 1)
- Paics (phosphoribosylaminoimidazole carboxylase and phosphoribosylaminoimidazolesuccinocarboxamide synthase)
- Chek2 (checkpoint kinase 2)
- Chmp7 (charged multivesicular body protein 7)
- Mnat1 (MNAT1 component of CDK activating kinase)
- Ccna1 (cyclin A1)
- Camk2d (calcium/calmodulin-dependent protein kinase II delta)
- Brsk1 (BR serine/threonine kinase 1)
- Id4 (inhibitor of DNA binding 4)
- Lats1 (large tumor suppressor kinase 1)
- Gpr132 (G protein-coupled receptor 132)
- Ccnjl (cyclin J-like)
- Cdk10 (cyclin-dependent kinase 10)
- Hspa8 (heat shock protein family A (Hsp70) member 8)
- Fbxl15 (F-box and leucine-rich repeat protein 15)
- Usp37 (ubiquitin specific peptidase 37)
- Nfatc1 (nuclear factor of activated T-cells 1)
- Skp2 (S-phase kinase associated protein 2)
- Foxm1 (forkhead box M1)
- Ube2a (ubiquitin-conjugating enzyme E2A)
- Clasp2 (cytoplasmic linker associated protein 2)
- Ccna2 (cyclin A2)
- Mastl (microtubule associated serine/threonine kinase-like)
- Cdk2 (cyclin dependent kinase 2)
- Cit (citron rho-interacting serine/threonine kinase)
- Spdya (speedy/RINGO cell cycle regulator family member A)
- Nfix (nuclear factor I X)
- Ccnb3 (cyclin B3)
- Hinfp (histone H4 transcription factor)
- Dbx2 (developing brain homeobox 2)
- Usp29 (ubiquitin specific peptidase 29)
- Cdkn1b (cyclin-dependent kinase inhibitor 1B)
- Npat (nuclear protein, co-activator of histone transcription)
- Ppp6c (protein phosphatase 6, catalytic subunit)
- Cdc5l (cell division cycle 5-like)
- Fbxo43 (F-box protein 43)
- Cdk14 (cyclin-dependent kinase 14)
- Nes (nestin)
- Tacc3 (transforming, acidic coiled-coil containing protein 3)
- Camk2g (calcium/calmodulin-dependent protein kinase II gamma)
- Wnt10b (Wnt family member 10B)
- Plcb1 (phospholipase C beta 1)
- Ccnd1 (cyclin D1)
- Ccne2 (cyclin E2)
- Cdc25b (cell division cycle 25B)
- Calm2 (calmodulin 2)
- Ccnd2 (cyclin D2)
- Plk2 (polo-like kinase 2)
- Cdk4 (cyclin-dependent kinase 4)
- Iqgap3 (IQ motif containing GTPase activating protein 3)
- Abcg2 (ATP binding cassette subfamily G member 2)
- Smc5 (structural maintenance of chromosomes 5)
- Bub1b (BUB1 mitotic checkpoint serine/threonine kinase B)
- Tpd52l1 (TPD52 like 1)
- Itgb1 (integrin subunit beta 1)
- Ppp2r2d (protein phosphatase 2, regulatory subunit B, delta)
- Chmp4b (charged multivesicular body protein 4B)
- Kat14 (lysine acetyltransferase 14)
- Ush1c (USH1 protein network component harmonin)
- Aurkb (aurora kinase B)
- Cdk1 (cyclin-dependent kinase 1)
- Eif4e (eukaryotic translation initiation factor 4E)
- Khdrbs1 (KH RNA binding domain containing, signal transduction associated 1)
- Ctdp1 (CTD phosphatase subunit 1)
- E2f1 (E2F transcription factor 1)
- Gadd45a (growth arrest and DNA-damage-inducible, alpha)
- Cks2l1 (CDC28 protein kinase regulatory subunit 2 like 1)
- Pias1 (protein inhibitor of activated STAT, 1)
- Pole (DNA polymerase epsilon, catalytic subunit)
- Myc (MYC proto-oncogene, bHLH transcription factor)
- Map3k11 (mitogen-activated protein kinase kinase kinase 11)
- Ppm1d (protein phosphatase, Mg2+/Mn2+ dependent, 1D)
- Ppp3ca (protein phosphatase 3 catalytic subunit alpha)
- Apc (APC regulator of WNT signaling pathway)
- Ccnd3 (cyclin D3)
- Camk2b (calcium/calmodulin-dependent protein kinase II beta)
- Abcb1a (ATP binding cassette subfamily B member 1A)
- Nfia (nuclear factor I/A)
- Chmp2a (charged multivesicular body protein 2A)
- Plk3 (polo-like kinase 3)
- Phf8 (PHD finger protein 8)
- Clasp1 (cytoplasmic linker associated protein 1)
- Rpl24 (ribosomal protein L24)
- Usp26 (ubiquitin specific peptidase 26)
- Rcc1 (regulator of chromosome condensation 1)
- Akap8l (A-kinase anchoring protein 8 like)
- Chek1 (checkpoint kinase 1)
- Anapc2 (anaphase promoting complex subunit 2)
- Calm1 (calmodulin 1)
- Trim71 (tripartite motif containing 71)
- Ndc80 (NDC80 kinetochore complex component)
- Ensa (endosulfine alpha)
- Ube2s (ubiquitin-conjugating enzyme E2S)
- Cdk6 (cyclin-dependent kinase 6)
- Rb1 (RB transcriptional corepressor 1)
- Cdc25a (cell division cycle 25A)
- Nfib (nuclear factor I/B)
- Fbxl7 (F-box and leucine-rich repeat protein 7)
- Camk2a (calcium/calmodulin-dependent protein kinase II alpha)
- Ccni (cyclin I)
- E2f3 (E2F transcription factor 3)
- Taf2 (TATA-box binding protein associated factor 2)
- Ccnb2 (cyclin B2)
- Pim2 (Pim-2 proto-oncogene, serine/threonine kinase)
- LOC120102505 (cyclin-dependent kinases regulatory subunit 2-like)
- Ccdc57 (coiled-coil domain containing 57)
- Ccnb1 (cyclin B1)
- Ccng1 (cyclin G1)
- Kdm8 (lysine demethylase 8)
- Myb (MYB proto-oncogene, transcription factor)
- Cks1b (CDC28 protein kinase regulatory subunit 1B)
- Lats2 (large tumor suppressor kinase 2)
- Spast (spastin)
- Akap8 (A-kinase anchoring protein 8)
- Ube2m (ubiquitin-conjugating enzyme E2M)
- Eps8 (EGFR pathway substrate 8, signaling adaptor)
- Birc5 (baculoviral IAP repeat-containing 5)
- Rbbp8 (RB binding protein 8, endonuclease)
- Ube2c (ubiquitin-conjugating enzyme E2C)
- Eif4ebp1 (eukaryotic translation initiation factor 4E binding protein 1)
- Taf10 (TATA-box binding protein associated factor 10)
- Ccne1 (cyclin E1)
- Rps6 (ribosomal protein S6)
- Cdc27 (cell division cycle 27)
- Calm3 (calmodulin 3)
- Tcf19 (transcription factor 19)
- Cacul1 (CDK2-associated, cullin domain 1)
- Ccny (cyclin Y)
- Rhou (ras homolog family member U)
